microRNA set: AAAACUU
Species: Homo sapiens
Database: miEAA, miRBase Seed family mature

microRNAs (1):
hsa-miR-5582-3p
